Organism: Homo sapiens
Source: miEAA, GO Annotations indirect mature

microRNAs (718):
hsa-let-7a-3p, hsa-let-7a-5p, hsa-let-7b-3p, hsa-let-7b-5p, hsa-let-7c-5p, hsa-let-7d-5p, hsa-let-7e-5p, hsa-let-7f-1-3p, hsa-let-7f-2-3p, hsa-let-7f-5p, hsa-let-7g-5p, hsa-let-7i-5p, hsa-miR-1-3p, hsa-miR-100-5p, hsa-miR-101-3p, hsa-miR-103a-3p, hsa-miR-106a-3p, hsa-miR-106a-5p, hsa-miR-106b-5p, hsa-miR-107, hsa-miR-10a-3p, hsa-miR-10a-5p, hsa-miR-10b-5p, hsa-miR-1183, hsa-miR-1185-1-3p,
hsa-miR-1185-2-3p, hsa-miR-1200, hsa-miR-1206, hsa-miR-122-5p, hsa-miR-1224-3p, hsa-miR-1224-5p, hsa-miR-1226-3p, hsa-miR-1228-3p, hsa-miR-122b-5p, hsa-miR-124-3p, hsa-miR-1243, hsa-miR-1244, hsa-miR-1245a, hsa-miR-1245b-3p, hsa-miR-1249-5p, hsa-miR-1250-3p, hsa-miR-1252-5p, hsa-miR-1256, hsa-miR-125a-3p, hsa-miR-125b-5p, hsa-miR-1262, hsa-miR-1264, hsa-miR-127-5p, hsa-miR-1271-5p, hsa-miR-1272,
hsa-miR-1276, hsa-miR-1279, hsa-miR-128-3p, hsa-miR-1281, hsa-miR-1284, hsa-miR-1285-5p, hsa-miR-1294, hsa-miR-1295b-5p, hsa-miR-1297, hsa-miR-1298-3p, hsa-miR-1303, hsa-miR-1304-3p, hsa-miR-1305, hsa-miR-1307-3p, hsa-miR-130a-3p, hsa-miR-130b-3p, hsa-miR-130b-5p, hsa-miR-132-3p, hsa-miR-133a-3p, hsa-miR-133b, hsa-miR-138-2-3p, hsa-miR-138-5p, hsa-miR-140-5p, hsa-miR-142-3p, hsa-miR-143-3p,
hsa-miR-144-3p, hsa-miR-1468-3p, hsa-miR-146a-3p, hsa-miR-146a-5p, hsa-miR-146b-5p, hsa-miR-148a-3p, hsa-miR-148b-3p, hsa-miR-149-3p, hsa-miR-149-5p, hsa-miR-151a-5p, hsa-miR-152-3p, hsa-miR-152-5p, hsa-miR-153-5p, hsa-miR-155-5p, hsa-miR-1587, hsa-miR-15a-5p, hsa-miR-15b-5p, hsa-miR-16-5p, hsa-miR-17-5p, hsa-miR-181a-5p, hsa-miR-181b-5p, hsa-miR-181c-3p, hsa-miR-181c-5p, hsa-miR-181d-5p, hsa-miR-182-5p,
hsa-miR-1825, hsa-miR-1827, hsa-miR-183-5p, hsa-miR-185-5p, hsa-miR-186-3p, hsa-miR-186-5p, hsa-miR-187-5p, hsa-miR-188-5p, hsa-miR-18a-3p, hsa-miR-1909-3p, hsa-miR-1912-3p, hsa-miR-192-3p, hsa-miR-192-5p, hsa-miR-193a-5p, hsa-miR-193b-3p, hsa-miR-195-3p, hsa-miR-195-5p, hsa-miR-196a-3p, hsa-miR-196a-5p, hsa-miR-1976, hsa-miR-198, hsa-miR-199a-3p, hsa-miR-199a-5p, hsa-miR-199b-3p, hsa-miR-19a-3p,
hsa-miR-19b-1-5p, hsa-miR-19b-3p, hsa-miR-200b-3p, hsa-miR-200c-3p, hsa-miR-202-3p, hsa-miR-203a-3p, hsa-miR-203b-3p, hsa-miR-204-5p, hsa-miR-205-3p, hsa-miR-206, hsa-miR-20a-5p, hsa-miR-20b-3p, hsa-miR-20b-5p, hsa-miR-21-5p, hsa-miR-211-5p, hsa-miR-2110, hsa-miR-2114-5p, hsa-miR-2115-3p, hsa-miR-214-3p, hsa-miR-215-5p, hsa-miR-216a-3p, hsa-miR-218-1-3p, hsa-miR-218-2-3p, hsa-miR-218-5p, hsa-miR-219a-2-3p,
hsa-miR-219b-3p, hsa-miR-221-3p, hsa-miR-222-3p, hsa-miR-222-5p, hsa-miR-223-5p, hsa-miR-2278, hsa-miR-23a-3p, hsa-miR-24-3p, hsa-miR-2467-3p, hsa-miR-2467-5p, hsa-miR-25-3p, hsa-miR-26a-5p, hsa-miR-26b-3p, hsa-miR-26b-5p, hsa-miR-27a-3p, hsa-miR-27b-3p, hsa-miR-27b-5p, hsa-miR-296-3p, hsa-miR-296-5p, hsa-miR-297, hsa-miR-299-3p, hsa-miR-29a-5p, hsa-miR-300, hsa-miR-301a-3p, hsa-miR-301a-5p,
hsa-miR-301b-3p, hsa-miR-301b-5p, hsa-miR-302a-3p, hsa-miR-302a-5p, hsa-miR-302b-3p, hsa-miR-302b-5p, hsa-miR-302c-3p, hsa-miR-302d-3p, hsa-miR-302d-5p, hsa-miR-302e, hsa-miR-3074-5p, hsa-miR-30a-5p, hsa-miR-30b-5p, hsa-miR-30c-1-3p, hsa-miR-30c-2-3p, hsa-miR-30c-5p, hsa-miR-30d-5p, hsa-miR-30e-5p, hsa-miR-31-3p, hsa-miR-3117-3p, hsa-miR-3120-3p, hsa-miR-3122, hsa-miR-3129-5p, hsa-miR-3136-5p, hsa-miR-3137,
hsa-miR-3140-3p, hsa-miR-3148, hsa-miR-3149, hsa-miR-3150b-3p, hsa-miR-3151-5p, hsa-miR-3153, hsa-miR-3156-5p, hsa-miR-3160-3p, hsa-miR-3163, hsa-miR-3169, hsa-miR-3170, hsa-miR-3189-5p, hsa-miR-3191-5p, hsa-miR-3192-5p, hsa-miR-32-5p, hsa-miR-320a-3p, hsa-miR-326, hsa-miR-328-3p, hsa-miR-329-3p, hsa-miR-329-5p, hsa-miR-335-5p, hsa-miR-33a-5p, hsa-miR-340-5p, hsa-miR-342-3p, hsa-miR-34a-3p,
hsa-miR-34a-5p, hsa-miR-34c-3p, hsa-miR-34c-5p, hsa-miR-3529-3p, hsa-miR-3611, hsa-miR-3612, hsa-miR-3613-3p, hsa-miR-3614-5p, hsa-miR-3619-5p, hsa-miR-362-3p, hsa-miR-3620-5p, hsa-miR-363-3p, hsa-miR-3646, hsa-miR-3654, hsa-miR-3660, hsa-miR-3662, hsa-miR-3664-3p, hsa-miR-3664-5p, hsa-miR-3665, hsa-miR-3666, hsa-miR-3667-3p, hsa-miR-367-3p, hsa-miR-3671, hsa-miR-3681-3p, hsa-miR-3686,
hsa-miR-3689d, hsa-miR-369-3p, hsa-miR-3691-3p, hsa-miR-371a-5p, hsa-miR-371b-3p, hsa-miR-371b-5p, hsa-miR-372-3p, hsa-miR-372-5p, hsa-miR-373-3p, hsa-miR-373-5p, hsa-miR-374a-5p, hsa-miR-374b-5p, hsa-miR-376a-3p, hsa-miR-376b-3p, hsa-miR-376c-3p, hsa-miR-377-3p, hsa-miR-377-5p, hsa-miR-378a-5p, hsa-miR-378j, hsa-miR-379-3p, hsa-miR-380-3p, hsa-miR-381-3p, hsa-miR-383-3p, hsa-miR-383-5p, hsa-miR-3908,
hsa-miR-3913-3p, hsa-miR-3913-5p, hsa-miR-3915, hsa-miR-3921, hsa-miR-3927-3p, hsa-miR-3929, hsa-miR-3934-3p, hsa-miR-3934-5p, hsa-miR-3935, hsa-miR-3941, hsa-miR-3942-3p, hsa-miR-3942-5p, hsa-miR-3977, hsa-miR-409-5p, hsa-miR-411-3p, hsa-miR-421, hsa-miR-424-5p, hsa-miR-425-5p, hsa-miR-4252, hsa-miR-4255, hsa-miR-4257, hsa-miR-4264, hsa-miR-4271, hsa-miR-4275, hsa-miR-4284,
hsa-miR-4286, hsa-miR-429, hsa-miR-4291, hsa-miR-4295, hsa-miR-4302, hsa-miR-4306, hsa-miR-4310, hsa-miR-4311, hsa-miR-4316, hsa-miR-432-5p, hsa-miR-4325, hsa-miR-433-3p, hsa-miR-4422, hsa-miR-4426, hsa-miR-4433a-3p, hsa-miR-4435, hsa-miR-4439, hsa-miR-4446-3p, hsa-miR-4446-5p, hsa-miR-4447, hsa-miR-4456, hsa-miR-4458, hsa-miR-4465, hsa-miR-4468, hsa-miR-4472,
hsa-miR-4473, hsa-miR-4477b, hsa-miR-4478, hsa-miR-448, hsa-miR-4480, hsa-miR-4485-5p, hsa-miR-4487, hsa-miR-4491, hsa-miR-4492, hsa-miR-4495, hsa-miR-4498, hsa-miR-449a, hsa-miR-449b-5p, hsa-miR-4500, hsa-miR-4503, hsa-miR-4505, hsa-miR-450a-1-3p, hsa-miR-4510, hsa-miR-4511, hsa-miR-4513, hsa-miR-4519, hsa-miR-451a, hsa-miR-451b, hsa-miR-452-3p, hsa-miR-4522,
hsa-miR-4524a-5p, hsa-miR-4524b-5p, hsa-miR-4526, hsa-miR-4530, hsa-miR-4539, hsa-miR-454-3p, hsa-miR-455-3p, hsa-miR-4638-5p, hsa-miR-4639-5p, hsa-miR-4643, hsa-miR-4644, hsa-miR-4647, hsa-miR-4649-3p, hsa-miR-4652-3p, hsa-miR-4653-3p, hsa-miR-4653-5p, hsa-miR-4656, hsa-miR-4657, hsa-miR-4659a-3p, hsa-miR-4659b-3p, hsa-miR-466, hsa-miR-4661-5p, hsa-miR-4662a-5p, hsa-miR-4662b, hsa-miR-4666a-3p,
hsa-miR-4667-5p, hsa-miR-4668-5p, hsa-miR-4670-3p, hsa-miR-4671-3p, hsa-miR-4675, hsa-miR-4676-5p, hsa-miR-4677-3p, hsa-miR-4679, hsa-miR-4680-3p, hsa-miR-4689, hsa-miR-4694-5p, hsa-miR-4695-5p, hsa-miR-4699-5p, hsa-miR-4700-5p, hsa-miR-4701-3p, hsa-miR-4703-5p, hsa-miR-4708-5p, hsa-miR-4716-3p, hsa-miR-4720-3p, hsa-miR-4721, hsa-miR-4722-5p, hsa-miR-4723-5p, hsa-miR-4725-3p, hsa-miR-4727-5p, hsa-miR-4729,
hsa-miR-4731-3p, hsa-miR-4741, hsa-miR-4743-3p, hsa-miR-4753-3p, hsa-miR-4755-5p, hsa-miR-4758-3p, hsa-miR-4759, hsa-miR-4761-3p, hsa-miR-4762-5p, hsa-miR-4764-5p, hsa-miR-4768-3p, hsa-miR-4768-5p, hsa-miR-4769-3p, hsa-miR-4770, hsa-miR-4772-3p, hsa-miR-4773, hsa-miR-4780, hsa-miR-4784, hsa-miR-4786-3p, hsa-miR-4789-3p, hsa-miR-4789-5p, hsa-miR-4793-3p, hsa-miR-4796-3p, hsa-miR-4796-5p, hsa-miR-4801,
hsa-miR-4803, hsa-miR-4804-3p, hsa-miR-483-3p, hsa-miR-485-3p, hsa-miR-485-5p, hsa-miR-487a-5p, hsa-miR-487b-5p, hsa-miR-488-5p, hsa-miR-489-3p, hsa-miR-491-3p, hsa-miR-491-5p, hsa-miR-494-3p, hsa-miR-495-3p, hsa-miR-496, hsa-miR-497-5p, hsa-miR-5000-5p, hsa-miR-5001-5p, hsa-miR-5003-3p, hsa-miR-5006-3p, hsa-miR-5007-3p, hsa-miR-5008-3p, hsa-miR-500b-3p, hsa-miR-501-3p, hsa-miR-502-3p, hsa-miR-503-5p,
hsa-miR-504-3p, hsa-miR-506-5p, hsa-miR-508-5p, hsa-miR-5093, hsa-miR-510-5p, hsa-miR-512-3p, hsa-miR-512-5p, hsa-miR-513a-5p, hsa-miR-5187-3p, hsa-miR-5189-3p, hsa-miR-518a-5p, hsa-miR-5192, hsa-miR-5197-5p, hsa-miR-519a-3p, hsa-miR-519b-3p, hsa-miR-519c-3p, hsa-miR-519d-3p, hsa-miR-520a-3p, hsa-miR-520b-3p, hsa-miR-520c-3p, hsa-miR-520d-3p, hsa-miR-520d-5p, hsa-miR-520e-3p, hsa-miR-520f-3p, hsa-miR-524-5p,
hsa-miR-526b-3p, hsa-miR-526b-5p, hsa-miR-527, hsa-miR-539-5p, hsa-miR-541-3p, hsa-miR-541-5p, hsa-miR-542-3p, hsa-miR-544a, hsa-miR-545-3p, hsa-miR-548aa, hsa-miR-548ac, hsa-miR-548ao-5p, hsa-miR-548ap-3p, hsa-miR-548at-5p, hsa-miR-548au-3p, hsa-miR-548ax, hsa-miR-548az-5p, hsa-miR-548b-3p, hsa-miR-548bb-3p, hsa-miR-548c-3p, hsa-miR-548d-3p, hsa-miR-548e-5p, hsa-miR-548h-3p, hsa-miR-548n, hsa-miR-548p,
hsa-miR-548t-3p, hsa-miR-548t-5p, hsa-miR-548v, hsa-miR-548z, hsa-miR-5572, hsa-miR-5579-3p, hsa-miR-558, hsa-miR-5586-5p, hsa-miR-5587-5p, hsa-miR-5588-3p, hsa-miR-5589-3p, hsa-miR-561-3p, hsa-miR-561-5p, hsa-miR-562, hsa-miR-5680, hsa-miR-5688, hsa-miR-5690, hsa-miR-5692a, hsa-miR-5692b, hsa-miR-5692c, hsa-miR-5695, hsa-miR-5697, hsa-miR-5698, hsa-miR-5699-5p, hsa-miR-573,
hsa-miR-575, hsa-miR-577, hsa-miR-5787, hsa-miR-580-3p, hsa-miR-582-5p, hsa-miR-583, hsa-miR-586, hsa-miR-589-3p, hsa-miR-589-5p, hsa-miR-590-5p, hsa-miR-593-5p, hsa-miR-599, hsa-miR-600, hsa-miR-603, hsa-miR-6069, hsa-miR-607, hsa-miR-6071, hsa-miR-6074, hsa-miR-6079, hsa-miR-6086, hsa-miR-6088, hsa-miR-6124, hsa-miR-6127, hsa-miR-6129, hsa-miR-6130,
hsa-miR-6133, hsa-miR-6134, hsa-miR-615-5p, hsa-miR-616-5p, hsa-miR-622, hsa-miR-623, hsa-miR-627-3p, hsa-miR-633, hsa-miR-634, hsa-miR-636, hsa-miR-637, hsa-miR-646, hsa-miR-650, hsa-miR-6500-3p, hsa-miR-6504-3p, hsa-miR-6507-5p, hsa-miR-651-3p, hsa-miR-6510-5p, hsa-miR-6512-3p, hsa-miR-6513-3p, hsa-miR-6513-5p, hsa-miR-6515-5p, hsa-miR-6516-3p, hsa-miR-654-5p, hsa-miR-655-5p,
hsa-miR-661, hsa-miR-665, hsa-miR-671-5p, hsa-miR-6716-5p, hsa-miR-6719-3p, hsa-miR-6720-5p, hsa-miR-6721-5p, hsa-miR-6722-3p, hsa-miR-6728-3p, hsa-miR-6729-3p, hsa-miR-6730-3p, hsa-miR-6731-5p, hsa-miR-6733-5p, hsa-miR-6734-3p, hsa-miR-6736-5p, hsa-miR-6737-3p, hsa-miR-6737-5p, hsa-miR-6739-5p, hsa-miR-6741-3p, hsa-miR-6742-3p, hsa-miR-6742-5p, hsa-miR-6744-5p, hsa-miR-675-3p, hsa-miR-6757-3p, hsa-miR-676-5p,
hsa-miR-6760-5p, hsa-miR-6769a-5p, hsa-miR-6769b-5p, hsa-miR-6776-5p, hsa-miR-6778-3p, hsa-miR-6780a-3p, hsa-miR-6780b-5p, hsa-miR-6788-5p, hsa-miR-6792-5p, hsa-miR-6793-3p, hsa-miR-6794-5p, hsa-miR-6796-3p, hsa-miR-6796-5p, hsa-miR-6797-5p, hsa-miR-6798-5p, hsa-miR-6799-5p, hsa-miR-6802-5p, hsa-miR-6808-5p, hsa-miR-6812-5p, hsa-miR-6815-5p, hsa-miR-6817-3p, hsa-miR-6817-5p, hsa-miR-6819-3p, hsa-miR-6819-5p, hsa-miR-6825-5p,
hsa-miR-6826-5p, hsa-miR-6828-3p, hsa-miR-6828-5p, hsa-miR-6829-5p, hsa-miR-6831-5p, hsa-miR-6832-3p, hsa-miR-6833-3p, hsa-miR-6835-3p, hsa-miR-6838-5p, hsa-miR-6839-5p, hsa-miR-6845-3p, hsa-miR-6847-5p, hsa-miR-6849-3p, hsa-miR-6851-5p, hsa-miR-6853-3p, hsa-miR-6855-3p, hsa-miR-6855-5p, hsa-miR-6857-3p, hsa-miR-6858-5p, hsa-miR-6865-5p, hsa-miR-6868-3p, hsa-miR-6870-3p, hsa-miR-6870-5p, hsa-miR-6873-3p, hsa-miR-6875-3p,
hsa-miR-6877-3p, hsa-miR-6878-5p, hsa-miR-6880-5p, hsa-miR-6881-3p, hsa-miR-6881-5p, hsa-miR-6884-3p, hsa-miR-6884-5p, hsa-miR-6889-3p, hsa-miR-6890-3p, hsa-miR-6893-5p, hsa-miR-6895-3p, hsa-miR-7-1-3p, hsa-miR-7-2-3p, hsa-miR-7-5p, hsa-miR-708-3p, hsa-miR-7109-3p, hsa-miR-7110-3p, hsa-miR-7111-3p, hsa-miR-7111-5p, hsa-miR-7152-5p, hsa-miR-7153-5p, hsa-miR-7155-5p, hsa-miR-7156-3p, hsa-miR-7157-3p, hsa-miR-7157-5p,
hsa-miR-7158-3p, hsa-miR-7160-5p, hsa-miR-744-5p, hsa-miR-759, hsa-miR-761, hsa-miR-762, hsa-miR-764, hsa-miR-766-3p, hsa-miR-7703, hsa-miR-7704, hsa-miR-7843-3p, hsa-miR-7847-3p, hsa-miR-7854-3p, hsa-miR-7977, hsa-miR-8062, hsa-miR-8064, hsa-miR-8077, hsa-miR-8079, hsa-miR-8083, hsa-miR-8084, hsa-miR-8085, hsa-miR-8087, hsa-miR-8089, hsa-miR-8485, hsa-miR-877-3p,
hsa-miR-887-5p, hsa-miR-892c-5p, hsa-miR-9-3p, hsa-miR-922, hsa-miR-92a-2-5p, hsa-miR-92a-3p, hsa-miR-92b-3p, hsa-miR-93-5p, hsa-miR-936, hsa-miR-940, hsa-miR-942-5p, hsa-miR-943, hsa-miR-944, hsa-miR-95-5p, hsa-miR-96-5p, hsa-miR-98-3p, hsa-miR-98-5p, hsa-miR-99a-5p

microRNA set: fibroblast growth factor receptor signaling pathway (GO:0008543)
